UDP-N-acetylgalactosamine transmembrane transporter activity
Canis lupus familiaris, Gene Ontology annotations

Enables the transfer of a N-acetylgalactosamine from one side of a membrane to the other. N-acetylgalactosamine is a substance composed of N-acetylgalactosamine, a common structural unit of oligosaccharides, in glycosidic linkage with uridine diphosphate.

Identifier: GO:0005463
Parent terms: is a pyrimidine nucleotide-sugar transmembrane transporter activity
Aspect: molecular function
Evidence codes: IBA biological aspect of ancestor

Genes annotated directly (2):
- SLC35D2 (solute carrier family 35 member D2): enables, IBA
- SLC35D1 (solute carrier family 35 member D1): enables, IBA
